Gene set: TG(14:0/20:2n6/20:4(8Z,11Z,14Z,17Z))
Species: Homo sapiens
Database: Harmonizome dataset HMDB Metabolites of Enzymes
Link: http://www.hmdb.ca/metabolites/HMDB42596
Set type: metabolite
Association: protein-metabolite associations by manual literature curation
Measurement: association by literature curation

Genes (34):
LIPG, LPL, PNPLA3, PLB1, CETP, APOA1, APOA5, LIPF, PNLIPRP1, DGAT1, LIPC, PNLIP, CEL, LIPA, MTTP, MOGAT2, P4HB, APOA4, MOGAT1, LIPE, APOC3, CPT1B, CD36, CES1, MGLL,
MOGAT3, DGAT2, APOE, CPT1A, CPT2, PNPLA4, APOB, PNLIPRP2, SLC27A1
